Organism: Homo sapiens
Source: Gene Ontology annotations
Aspect: molecular function
Evidence codes: IBA biological aspect of ancestor; IDA direct assay; IEA electronic annotation; IPI physical interaction

Genes annotated directly (13):
- CEACAM1 (CEA cell adhesion molecule 1): enables, IPI with FLNA PMID:16291724
- CRMP1 (collapsin response mediator protein 1): enables, IPI with FLNA PMID:25358863
- DPYSL3 (dihydropyrimidinase like 3): enables, IPI with FLNA PMID:25358863
- DPYSL4 (dihydropyrimidinase like 4): enables, IPI with FLNA PMID:25358863
- FBLIM1: enables, IDA PMID:19074766; IBA
- HSPB7 (heat shock protein family B (small) member 7): enables, IEA
- MICALL2 (MICAL like 2): enables, IDA PMID:23890175; IEA
- NEBL (nebulette): enables, IPI with FLNC PMID:17987659
- RFLNA (refilin A): enables, IEA; IBA
- RFLNB (refilin B): enables, IDA PMID:21709252; IEA; IBA
- SMAD4 (SMAD family member 4): enables, IEA
- SYNPO2 (synaptopodin 2): enables, IDA PMID:20554076
- TMEM67 (transmembrane protein 67): enables, IPI with FLNA PMID:22121117

GO term: filamin binding
Binding to a filamin, any member of a family of high molecular mass cytoskeletal proteins that crosslink actin filaments to form networks and stress fibers. Filamins contain an amino-terminal alpha-actinin-like actin binding domain, which is followed by a rod-domain composed of 4 to 24 100-residue repetitive segments including a carboxy-terminal dimerization domain.
Identifier: GO:0031005
Synonyms: filamin C binding; filamin-B binding
Parent terms: is a cytoskeletal protein binding
